GO term: regulation of odontogenesis
Species: Sus scrofa
Database: Gene Ontology annotations
Description: Any process that modulates the frequency, rate or extent of the formation and development of a tooth or teeth.
Identifier: GO:0042481
Synonyms: regulation of tooth development
Parent terms: is a regulation of animal organ morphogenesis
Regulates: regulates odontogenesis
Child terms with annotated genes: positive regulation of odontogenesis (2)
Aspect: biological process
Evidence codes: IEA electronic annotation

Genes annotated directly (2):
- MSX1 (msh homeobox 1): involved in, IEA
- SHH (sonic hedgehog signaling molecule): involved in, IEA

Further genes annotated to more specific terms (1):
- CD34 (CD34 molecule)
